GO term: protein C inhibitor-coagulation factor V complex
Species: Rattus norvegicus
Database: Gene Ontology annotations
Description: A heterodimeric protein complex that contains protein C inhibitor (SERPINA5) and coagulation factor V (F5); formation of the complex inhibits the serine protease activity of coagulation factor V.
Identifier: GO:0097181
Synonyms: PCI-coagulation factor V complex; plasma serine protease inhibitor-coagulation factor V complex; protein C inhibitor-F5 complex; serpin A5-coagulation factor V complex; SERPINA5-coagulation factor V complex
Parent terms: is a serine protease inhibitor complex
Aspect: cellular component
Evidence codes: ISO sequence orthology

Genes annotated directly (1):
- Serpina5 (serpin family A member 5): part of, ISO
